# GOBP_POSITIVE_REGULATION_OF_MITOCHONDRIAL_FUSION

Organism: Mus musculus
Source: MSigDB 2026.2.Mm, GO biological process

positive regulation of mitochondrial fusion

Members (7):
Mief1, Prkn, Mfn1, Msto1, Opa1, Pld6, Yme1l1

Exact source: GO:0010636
